AKAP10 (Homo sapiens): relations recorded in MSigDB transcription factor motif sets

AKAP10 has its expression controlled by ARNT; EGR2; ELK1; FOXO4; MEF2A; MYC; MYCN.